# elastic fiber assembly

Organism: Homo sapiens
Source: Harmonizome dataset GO Biological Process Annotations 2025
Set type: biological process
Association: gene-biological process associations from curated gene annotations
Measurement: association by literature curation

Assembly of the extracellular matrix fibers that enables the matrix to recoil after transient stretching. (Gene Ontology, GO_0048251)

Genes (8):
LTBP4, TNXB, EFEMP2, EMILIN1, MYH11, FBLN5, MFAP4, ATP7A

Link: http://amigo.geneontology.org/amigo/term/GO:0048251
